protein localization to synapse (GO:0035418)
Caenorhabditis elegans, WormEnrichr library GO Biological Process AutoRIF Predicted zscore

Set type: genes predicted for the term from their co-expression with genes already linked to it

Genes (200):
aat-5, abts-3, acy-1, aex-3, amt-3, arcp-1, atgp-1, avr-14, B0198.3, bam-2, bug-1, C03H5.6, C26D10.6, C29H12.6, cab-1, cah-6, camt-1, ccb-1, cdk-14, cdka-1, cest-19, cfi-1, cha-1, che-12, ckr-2,
cla-1, clh-2, clip-1, cmk-1, cpna-5, ctbp-1, daf-5, dgk-1, dgk-3, dgk-5, DH11.5, dlk-1, dmsr-1, dmsr-8, dop-2, dop-5, dyc-1, dyn-1, egl-10, egl-19, egl-2, egl-8, exc-7, exp-2, F10E7.9,
F21D12.3, F28E10.1, F32B5.7, F54E4.3, F54G2.1, feh-1, fmil-1, frm-3, frm-8, gar-2, gbb-1, gbb-2, gfrl-1, glc-3, glr-5, gpa-7, gpcp-1, H01G02.3, H10E21.5, H11E01.3, hda-4, hif-1, hlh-30, ida-1, ilcr-1,
inx-1, jip-1, jnk-1, jph-1, K05F1.6, K09F5.6, kcc-2, kcnl-1, kin-1, kin-2, kin-29, klp-4, kvs-3, lad-2, lec-3, lev-10, lgc-39, lge-1, lim-9, lin-14, madd-4, mapk-15, marc-5, max-1, mec-1,
mfsd-6, mgl-3, mig-39, mpz-1, nca-2, ncx-4, nep-11, nep-21, nep-26, nhr-1, nlg-1, nlr-1, npr-2, nrsn-1, nrx-1, nssp-70, olrn-1, pde-1, pde-4, pdfr-1, pef-1, pghm-1, pitp-1, plc-1, pll-1,
plx-2, prhg-1, ptl-1, ptp-1, ptp-3, qui-1, rab-3, rbf-1, rgs-6, rhgf-1, rig-3, rimb-1, rpy-1, sad-1, seb-3, sem-4, shl-1, sipa-1, slo-1, slo-2, snt-4, sol-1, spv-1, syd-1, syg-1,
T12A7.2, T13H5.1, T28D6.4, T28D6.5, tag-180, tax-6, tbc-16, tmc-1, tom-1, tpa-1, trk-1, trp-2, twk-17, twk-2, tyra-3, ubc-17, unc-1, unc-10, unc-103, unc-104, unc-13, unc-14, unc-16, unc-18, unc-2,
unc-36, unc-41, unc-43, unc-44, unc-49, unc-53, unc-58, unc-64, unc-7, unc-70, unc-73, unc-77, unc-79, unc-80, unc-9, W03G11.4, W05H12.1, Y54G2A.26, Y64G10A.7, Y73F8A.5, zag-1, ZC581.9, zfh-2, ZK265.7, ZK287.1
